protein serine/threonine phosphatase activity (GO:0004722)
Homo sapiens, miEAA, GO Annotations indirect mature

microRNAs (957):
hsa-let-7a-5p, hsa-let-7b-5p, hsa-let-7c-5p, hsa-let-7d-5p, hsa-let-7e-5p, hsa-let-7f-5p, hsa-let-7g-5p, hsa-let-7i-5p, hsa-miR-1-3p, hsa-miR-100-3p, hsa-miR-100-5p, hsa-miR-101-3p, hsa-miR-103a-3p, hsa-miR-103b, hsa-miR-105-5p, hsa-miR-106a-3p, hsa-miR-106a-5p, hsa-miR-106b-3p, hsa-miR-106b-5p, hsa-miR-107, hsa-miR-10a-5p, hsa-miR-10b-5p, hsa-miR-1178-3p, hsa-miR-1180-5p, hsa-miR-1182,
hsa-miR-1206, hsa-miR-1207-5p, hsa-miR-122-5p, hsa-miR-1224-3p, hsa-miR-1225-3p, hsa-miR-1226-3p, hsa-miR-1227-3p, hsa-miR-1228-3p, hsa-miR-1228-5p, hsa-miR-1229-3p, hsa-miR-122b-5p, hsa-miR-1231, hsa-miR-1233-3p, hsa-miR-1233-5p, hsa-miR-1237-3p, hsa-miR-124-3p, hsa-miR-124-5p, hsa-miR-1247-3p, hsa-miR-1248, hsa-miR-1250-3p, hsa-miR-1253, hsa-miR-1257, hsa-miR-125a-3p, hsa-miR-125a-5p, hsa-miR-125b-5p,
hsa-miR-1260a, hsa-miR-1260b, hsa-miR-1262, hsa-miR-1267, hsa-miR-1273h-3p, hsa-miR-1273h-5p, hsa-miR-1276, hsa-miR-1279, hsa-miR-128-1-5p, hsa-miR-128-2-5p, hsa-miR-128-3p, hsa-miR-1281, hsa-miR-1282, hsa-miR-1287-5p, hsa-miR-129-5p, hsa-miR-1291, hsa-miR-1292-3p, hsa-miR-1295b-5p, hsa-miR-1304-3p, hsa-miR-1306-5p, hsa-miR-1307-3p, hsa-miR-130a-3p, hsa-miR-130a-5p, hsa-miR-130b-3p, hsa-miR-130b-5p,
hsa-miR-1321, hsa-miR-1323, hsa-miR-135a-5p, hsa-miR-135b-5p, hsa-miR-136-5p, hsa-miR-138-2-3p, hsa-miR-138-5p, hsa-miR-141-3p, hsa-miR-142-3p, hsa-miR-142-5p, hsa-miR-143-5p, hsa-miR-144-3p, hsa-miR-145-5p, hsa-miR-1468-3p, hsa-miR-146a-5p, hsa-miR-146b-3p, hsa-miR-147a, hsa-miR-148a-5p, hsa-miR-149-3p, hsa-miR-149-5p, hsa-miR-150-5p, hsa-miR-152-3p, hsa-miR-152-5p, hsa-miR-153-3p, hsa-miR-153-5p,
hsa-miR-1537-3p, hsa-miR-154-5p, hsa-miR-155-3p, hsa-miR-155-5p, hsa-miR-1587, hsa-miR-15a-5p, hsa-miR-15b-5p, hsa-miR-16-1-3p, hsa-miR-16-5p, hsa-miR-17-3p, hsa-miR-17-5p, hsa-miR-181a-2-3p, hsa-miR-181a-5p, hsa-miR-181b-5p, hsa-miR-181c-5p, hsa-miR-182-3p, hsa-miR-182-5p, hsa-miR-1825, hsa-miR-1827, hsa-miR-183-5p, hsa-miR-185-3p, hsa-miR-185-5p, hsa-miR-186-3p, hsa-miR-186-5p, hsa-miR-188-3p,
hsa-miR-188-5p, hsa-miR-18a-3p, hsa-miR-18a-5p, hsa-miR-18b-5p, hsa-miR-1908-5p, hsa-miR-1909-3p, hsa-miR-190a-3p, hsa-miR-190a-5p, hsa-miR-190b-5p, hsa-miR-1910-3p, hsa-miR-1910-5p, hsa-miR-1912-3p, hsa-miR-1914-3p, hsa-miR-1914-5p, hsa-miR-1915-3p, hsa-miR-192-3p, hsa-miR-192-5p, hsa-miR-193a-3p, hsa-miR-193b-3p, hsa-miR-195-5p, hsa-miR-196a-3p, hsa-miR-197-3p, hsa-miR-1976, hsa-miR-19a-3p, hsa-miR-19b-3p,
hsa-miR-200a-3p, hsa-miR-200a-5p, hsa-miR-200b-3p, hsa-miR-200c-3p, hsa-miR-200c-5p, hsa-miR-202-3p, hsa-miR-203a-3p, hsa-miR-203b-3p, hsa-miR-204-3p, hsa-miR-204-5p, hsa-miR-205-5p, hsa-miR-208a-3p, hsa-miR-208a-5p, hsa-miR-208b-3p, hsa-miR-208b-5p, hsa-miR-20a-3p, hsa-miR-20a-5p, hsa-miR-20b-5p, hsa-miR-21-3p, hsa-miR-21-5p, hsa-miR-211-3p, hsa-miR-211-5p, hsa-miR-2113, hsa-miR-2115-5p, hsa-miR-2116-3p,
hsa-miR-2117, hsa-miR-214-3p, hsa-miR-214-5p, hsa-miR-215-5p, hsa-miR-216a-5p, hsa-miR-216b-3p, hsa-miR-216b-5p, hsa-miR-217-5p, hsa-miR-218-1-3p, hsa-miR-218-2-3p, hsa-miR-218-5p, hsa-miR-219a-1-3p, hsa-miR-22-3p, hsa-miR-22-5p, hsa-miR-221-3p, hsa-miR-221-5p, hsa-miR-222-3p, hsa-miR-223-5p, hsa-miR-224-3p, hsa-miR-224-5p, hsa-miR-2276-3p, hsa-miR-2278, hsa-miR-23a-3p, hsa-miR-23a-5p, hsa-miR-23b-3p,
hsa-miR-23b-5p, hsa-miR-24-3p, hsa-miR-2467-3p, hsa-miR-25-3p, hsa-miR-2681-5p, hsa-miR-2682-5p, hsa-miR-26a-1-3p, hsa-miR-26a-2-3p, hsa-miR-26a-5p, hsa-miR-26b-5p, hsa-miR-27a-3p, hsa-miR-27b-3p, hsa-miR-2909, hsa-miR-298, hsa-miR-299-5p, hsa-miR-29a-3p, hsa-miR-29a-5p, hsa-miR-29b-3p, hsa-miR-29c-3p, hsa-miR-301a-3p, hsa-miR-301a-5p, hsa-miR-301b-3p, hsa-miR-302a-3p, hsa-miR-302a-5p, hsa-miR-302b-5p,
hsa-miR-302c-5p, hsa-miR-302d-5p, hsa-miR-302f, hsa-miR-3064-5p, hsa-miR-30a-5p, hsa-miR-30b-3p, hsa-miR-30b-5p, hsa-miR-30c-1-3p, hsa-miR-30c-2-3p, hsa-miR-30c-5p, hsa-miR-30d-5p, hsa-miR-30e-5p, hsa-miR-31-5p, hsa-miR-3116, hsa-miR-3120-5p, hsa-miR-3121-3p, hsa-miR-3122, hsa-miR-3123, hsa-miR-3125, hsa-miR-3127-5p, hsa-miR-3128, hsa-miR-3133, hsa-miR-3134, hsa-miR-3135a, hsa-miR-3135b,
hsa-miR-3136-3p, hsa-miR-3136-5p, hsa-miR-3140-3p, hsa-miR-3143, hsa-miR-3144-3p, hsa-miR-3148, hsa-miR-3149, hsa-miR-3151-5p, hsa-miR-3152-3p, hsa-miR-3156-3p, hsa-miR-3158-5p, hsa-miR-3160-5p, hsa-miR-3162-3p, hsa-miR-3162-5p, hsa-miR-3165, hsa-miR-3166, hsa-miR-3167, hsa-miR-3173-3p, hsa-miR-3173-5p, hsa-miR-3175, hsa-miR-3180-5p, hsa-miR-3184-5p, hsa-miR-3185, hsa-miR-3188, hsa-miR-3189-5p,
hsa-miR-3191-5p, hsa-miR-3192-5p, hsa-miR-3195, hsa-miR-3197, hsa-miR-32-5p, hsa-miR-3201, hsa-miR-320a-3p, hsa-miR-323a-3p, hsa-miR-324-5p, hsa-miR-329-3p, hsa-miR-331-3p, hsa-miR-335-5p, hsa-miR-338-5p, hsa-miR-339-5p, hsa-miR-33a-3p, hsa-miR-340-3p, hsa-miR-342-3p, hsa-miR-345-3p, hsa-miR-34a-3p, hsa-miR-34a-5p, hsa-miR-34b-5p, hsa-miR-34c-3p, hsa-miR-3529-3p, hsa-miR-3611, hsa-miR-3612,
hsa-miR-3616-3p, hsa-miR-3617-3p, hsa-miR-3617-5p, hsa-miR-3619-5p, hsa-miR-362-3p, hsa-miR-3620-5p, hsa-miR-363-3p, hsa-miR-3646, hsa-miR-3650, hsa-miR-3652, hsa-miR-3658, hsa-miR-3659, hsa-miR-3662, hsa-miR-3664-3p, hsa-miR-3666, hsa-miR-3667-3p, hsa-miR-367-3p, hsa-miR-367-5p, hsa-miR-3671, hsa-miR-3672, hsa-miR-3675-5p, hsa-miR-3678-3p, hsa-miR-3679-3p, hsa-miR-3689a-3p, hsa-miR-3689b-3p,
hsa-miR-3689c, hsa-miR-3689d, hsa-miR-369-3p, hsa-miR-370-5p, hsa-miR-372-3p, hsa-miR-375-3p, hsa-miR-376a-3p, hsa-miR-376a-5p, hsa-miR-376b-3p, hsa-miR-377-3p, hsa-miR-377-5p, hsa-miR-378a-5p, hsa-miR-378j, hsa-miR-382-5p, hsa-miR-383-3p, hsa-miR-3908, hsa-miR-3911, hsa-miR-3913-5p, hsa-miR-3916, hsa-miR-3919, hsa-miR-3920, hsa-miR-3923, hsa-miR-3929, hsa-miR-3934-3p, hsa-miR-3934-5p,
hsa-miR-3940-5p, hsa-miR-3941, hsa-miR-3944-5p, hsa-miR-411-5p, hsa-miR-421, hsa-miR-423-5p, hsa-miR-424-5p, hsa-miR-425-5p, hsa-miR-4251, hsa-miR-4252, hsa-miR-4255, hsa-miR-4257, hsa-miR-4258, hsa-miR-4269, hsa-miR-4270, hsa-miR-4272, hsa-miR-4275, hsa-miR-4279, hsa-miR-4282, hsa-miR-4283, hsa-miR-4284, hsa-miR-429, hsa-miR-4291, hsa-miR-4293, hsa-miR-4295,
hsa-miR-4300, hsa-miR-4301, hsa-miR-4302, hsa-miR-4305, hsa-miR-4310, hsa-miR-4311, hsa-miR-4312, hsa-miR-4319, hsa-miR-4327, hsa-miR-4328, hsa-miR-4418, hsa-miR-4421, hsa-miR-4422, hsa-miR-4423-5p, hsa-miR-4430, hsa-miR-4433a-3p, hsa-miR-4433b-3p, hsa-miR-4434, hsa-miR-4436b-3p, hsa-miR-4439, hsa-miR-4441, hsa-miR-4446-5p, hsa-miR-4456, hsa-miR-4458, hsa-miR-4468,
hsa-miR-4469, hsa-miR-4477a, hsa-miR-4478, hsa-miR-4480, hsa-miR-4485-5p, hsa-miR-4489, hsa-miR-4494, hsa-miR-4495, hsa-miR-4496, hsa-miR-449c-5p, hsa-miR-4500, hsa-miR-4501, hsa-miR-4502, hsa-miR-4503, hsa-miR-4505, hsa-miR-4507, hsa-miR-450a-1-3p, hsa-miR-450b-3p, hsa-miR-4513, hsa-miR-4514, hsa-miR-4516, hsa-miR-4517, hsa-miR-4519, hsa-miR-452-3p, hsa-miR-4524a-3p,
hsa-miR-4524a-5p, hsa-miR-4524b-3p, hsa-miR-4524b-5p, hsa-miR-4533, hsa-miR-4537, hsa-miR-454-3p, hsa-miR-455-3p, hsa-miR-4632-5p, hsa-miR-4634, hsa-miR-4635, hsa-miR-4636, hsa-miR-4638-3p, hsa-miR-4638-5p, hsa-miR-4643, hsa-miR-4644, hsa-miR-4645-5p, hsa-miR-4649-3p, hsa-miR-4651, hsa-miR-4652-3p, hsa-miR-4653-3p, hsa-miR-4655-3p, hsa-miR-4656, hsa-miR-4659a-3p, hsa-miR-4659a-5p, hsa-miR-4659b-3p,
hsa-miR-4659b-5p, hsa-miR-466, hsa-miR-4660, hsa-miR-4662a-3p, hsa-miR-4668-3p, hsa-miR-4668-5p, hsa-miR-4670-3p, hsa-miR-4672, hsa-miR-4673, hsa-miR-4674, hsa-miR-4677-3p, hsa-miR-4678, hsa-miR-4679, hsa-miR-4680-5p, hsa-miR-4684-5p, hsa-miR-4685-5p, hsa-miR-4686, hsa-miR-4687-3p, hsa-miR-4687-5p, hsa-miR-4688, hsa-miR-4690-3p, hsa-miR-4691-5p, hsa-miR-4692, hsa-miR-4694-3p, hsa-miR-4695-3p,
hsa-miR-4695-5p, hsa-miR-4699-5p, hsa-miR-4701-3p, hsa-miR-4706, hsa-miR-4709-5p, hsa-miR-4712-5p, hsa-miR-4713-3p, hsa-miR-4713-5p, hsa-miR-4719, hsa-miR-4721, hsa-miR-4722-3p, hsa-miR-4722-5p, hsa-miR-4725-5p, hsa-miR-4726-3p, hsa-miR-4727-5p, hsa-miR-4728-5p, hsa-miR-4732-3p, hsa-miR-4735-3p, hsa-miR-4739, hsa-miR-4743-3p, hsa-miR-4746-3p, hsa-miR-4747-5p, hsa-miR-4749-5p, hsa-miR-4753-3p, hsa-miR-4755-3p,
hsa-miR-4756-5p, hsa-miR-4758-3p, hsa-miR-4760-5p, hsa-miR-4761-5p, hsa-miR-4763-3p, hsa-miR-4766-3p, hsa-miR-4768-3p, hsa-miR-4768-5p, hsa-miR-4769-3p, hsa-miR-4771, hsa-miR-4772-3p, hsa-miR-4776-3p, hsa-miR-4777-5p, hsa-miR-4779, hsa-miR-4781-3p, hsa-miR-4782-5p, hsa-miR-4789-3p, hsa-miR-4789-5p, hsa-miR-4790-3p, hsa-miR-4791, hsa-miR-4793-3p, hsa-miR-4799-5p, hsa-miR-484, hsa-miR-485-5p, hsa-miR-486-3p,
hsa-miR-486-5p, hsa-miR-490-3p, hsa-miR-492, hsa-miR-493-3p, hsa-miR-494-3p, hsa-miR-494-5p, hsa-miR-495-3p, hsa-miR-496, hsa-miR-497-3p, hsa-miR-497-5p, hsa-miR-498-5p, hsa-miR-499a-5p, hsa-miR-5002-5p, hsa-miR-5003-3p, hsa-miR-5004-5p, hsa-miR-5006-5p, hsa-miR-5008-5p, hsa-miR-5010-3p, hsa-miR-5011-3p, hsa-miR-503-5p, hsa-miR-504-3p, hsa-miR-505-3p, hsa-miR-508-5p, hsa-miR-5088-5p, hsa-miR-5089-3p,
hsa-miR-509-3-5p, hsa-miR-509-5p, hsa-miR-5093, hsa-miR-510-3p, hsa-miR-510-5p, hsa-miR-512-3p, hsa-miR-512-5p, hsa-miR-513c-5p, hsa-miR-514b-5p, hsa-miR-516a-3p, hsa-miR-516b-3p, hsa-miR-5186, hsa-miR-5189-3p, hsa-miR-518a-5p, hsa-miR-518c-3p, hsa-miR-518d-5p, hsa-miR-518e-5p, hsa-miR-518f-5p, hsa-miR-5192, hsa-miR-5194, hsa-miR-5195-5p, hsa-miR-5196-5p, hsa-miR-519a-3p, hsa-miR-519a-5p, hsa-miR-519b-5p,
hsa-miR-519c-3p, hsa-miR-519c-5p, hsa-miR-519d-3p, hsa-miR-520a-5p, hsa-miR-520c-5p, hsa-miR-520d-5p, hsa-miR-520g-3p, hsa-miR-520h, hsa-miR-522-3p, hsa-miR-522-5p, hsa-miR-523-5p, hsa-miR-524-5p, hsa-miR-525-5p, hsa-miR-526a-5p, hsa-miR-527, hsa-miR-532-3p, hsa-miR-541-3p, hsa-miR-542-3p, hsa-miR-542-5p, hsa-miR-543, hsa-miR-544a, hsa-miR-544b, hsa-miR-545-3p, hsa-miR-548a-5p, hsa-miR-548aa,
hsa-miR-548ab, hsa-miR-548ac, hsa-miR-548ad-5p, hsa-miR-548ae-3p, hsa-miR-548ae-5p, hsa-miR-548ag, hsa-miR-548ah-3p, hsa-miR-548ai, hsa-miR-548aj-3p, hsa-miR-548aj-5p, hsa-miR-548ak, hsa-miR-548am-3p, hsa-miR-548am-5p, hsa-miR-548ao-5p, hsa-miR-548ap-3p, hsa-miR-548ap-5p, hsa-miR-548aq-3p, hsa-miR-548aq-5p, hsa-miR-548ar-5p, hsa-miR-548as-3p, hsa-miR-548as-5p, hsa-miR-548at-3p, hsa-miR-548au-5p, hsa-miR-548av-3p, hsa-miR-548aw,
hsa-miR-548ax, hsa-miR-548ay-3p, hsa-miR-548ay-5p, hsa-miR-548b-3p, hsa-miR-548b-5p, hsa-miR-548ba, hsa-miR-548bb-3p, hsa-miR-548bb-5p, hsa-miR-548c-3p, hsa-miR-548c-5p, hsa-miR-548d-3p, hsa-miR-548d-5p, hsa-miR-548e-5p, hsa-miR-548f-5p, hsa-miR-548g-3p, hsa-miR-548g-5p, hsa-miR-548h-3p, hsa-miR-548h-5p, hsa-miR-548i, hsa-miR-548j-3p, hsa-miR-548j-5p, hsa-miR-548n, hsa-miR-548o-3p, hsa-miR-548o-5p, hsa-miR-548q,
hsa-miR-548t-3p, hsa-miR-548u, hsa-miR-548w, hsa-miR-548x-3p, hsa-miR-548x-5p, hsa-miR-548y, hsa-miR-548z, hsa-miR-549a-3p, hsa-miR-550b-3p, hsa-miR-551b-5p, hsa-miR-552-5p, hsa-miR-553, hsa-miR-556-5p, hsa-miR-5571-5p, hsa-miR-5580-5p, hsa-miR-5582-3p, hsa-miR-5583-3p, hsa-miR-5584-5p, hsa-miR-5586-3p, hsa-miR-5586-5p, hsa-miR-559, hsa-miR-5590-5p, hsa-miR-5591-5p, hsa-miR-562, hsa-miR-5683,
hsa-miR-5684, hsa-miR-5685, hsa-miR-5688, hsa-miR-5690, hsa-miR-5697, hsa-miR-5699-3p, hsa-miR-5699-5p, hsa-miR-570-3p, hsa-miR-570-5p, hsa-miR-5700, hsa-miR-5703, hsa-miR-5706, hsa-miR-5707, hsa-miR-574-5p, hsa-miR-5787, hsa-miR-580-5p, hsa-miR-582-5p, hsa-miR-583, hsa-miR-584-5p, hsa-miR-590-3p, hsa-miR-593-3p, hsa-miR-593-5p, hsa-miR-595, hsa-miR-597-3p, hsa-miR-603,
hsa-miR-607, hsa-miR-6074, hsa-miR-6075, hsa-miR-6078, hsa-miR-6079, hsa-miR-608, hsa-miR-6086, hsa-miR-6090, hsa-miR-6132, hsa-miR-615-3p, hsa-miR-6165, hsa-miR-619-5p, hsa-miR-627-3p, hsa-miR-628-3p, hsa-miR-630, hsa-miR-638, hsa-miR-640, hsa-miR-641, hsa-miR-644a, hsa-miR-645, hsa-miR-646, hsa-miR-6499-3p, hsa-miR-650, hsa-miR-6501-5p, hsa-miR-6504-3p,
hsa-miR-6504-5p, hsa-miR-6506-5p, hsa-miR-6508-5p, hsa-miR-6509-3p, hsa-miR-651-3p, hsa-miR-6511a-5p, hsa-miR-6512-3p, hsa-miR-6512-5p, hsa-miR-6513-3p, hsa-miR-6513-5p, hsa-miR-6514-3p, hsa-miR-6516-5p, hsa-miR-652-5p, hsa-miR-654-5p, hsa-miR-659-3p, hsa-miR-661, hsa-miR-663a, hsa-miR-664a-3p, hsa-miR-665, hsa-miR-668-3p, hsa-miR-670-3p, hsa-miR-670-5p, hsa-miR-671-5p, hsa-miR-6715b-5p, hsa-miR-6716-5p,
hsa-miR-6720-5p, hsa-miR-6721-5p, hsa-miR-6722-3p, hsa-miR-6726-5p, hsa-miR-6727-3p, hsa-miR-6728-3p, hsa-miR-6730-3p, hsa-miR-6730-5p, hsa-miR-6731-5p, hsa-miR-6732-3p, hsa-miR-6732-5p, hsa-miR-6734-3p, hsa-miR-6735-5p, hsa-miR-6736-3p, hsa-miR-6736-5p, hsa-miR-6738-3p, hsa-miR-6738-5p, hsa-miR-6741-3p, hsa-miR-6742-3p, hsa-miR-6743-5p, hsa-miR-6746-5p, hsa-miR-6747-3p, hsa-miR-6749-3p, hsa-miR-6750-5p, hsa-miR-6752-3p,
hsa-miR-6752-5p, hsa-miR-6754-5p, hsa-miR-6756-5p, hsa-miR-6758-3p, hsa-miR-6758-5p, hsa-miR-6760-3p, hsa-miR-6764-5p, hsa-miR-6766-5p, hsa-miR-6768-5p, hsa-miR-6769a-3p, hsa-miR-6769a-5p, hsa-miR-6769b-5p, hsa-miR-6770-5p, hsa-miR-6771-3p, hsa-miR-6775-3p, hsa-miR-6776-5p, hsa-miR-6777-5p, hsa-miR-6778-3p, hsa-miR-6778-5p, hsa-miR-6779-3p, hsa-miR-6779-5p, hsa-miR-6780a-5p, hsa-miR-6782-5p, hsa-miR-6784-3p, hsa-miR-6785-5p,
hsa-miR-6787-3p, hsa-miR-6787-5p, hsa-miR-6788-5p, hsa-miR-6790-3p, hsa-miR-6792-3p, hsa-miR-6796-3p, hsa-miR-6799-3p, hsa-miR-6799-5p, hsa-miR-6801-3p, hsa-miR-6803-3p, hsa-miR-6806-5p, hsa-miR-6807-5p, hsa-miR-6808-3p, hsa-miR-6808-5p, hsa-miR-6809-3p, hsa-miR-6809-5p, hsa-miR-6810-3p, hsa-miR-6811-3p, hsa-miR-6812-3p, hsa-miR-6814-5p, hsa-miR-6817-5p, hsa-miR-6818-3p, hsa-miR-6818-5p, hsa-miR-6819-3p, hsa-miR-6821-3p,
hsa-miR-6822-5p, hsa-miR-6823-5p, hsa-miR-6825-5p, hsa-miR-6826-5p, hsa-miR-6827-5p, hsa-miR-6828-5p, hsa-miR-6832-3p, hsa-miR-6832-5p, hsa-miR-6833-3p, hsa-miR-6835-3p, hsa-miR-6836-5p, hsa-miR-6837-5p, hsa-miR-6838-5p, hsa-miR-6839-3p, hsa-miR-6839-5p, hsa-miR-6840-3p, hsa-miR-6842-3p, hsa-miR-6842-5p, hsa-miR-6843-3p, hsa-miR-6845-3p, hsa-miR-6847-3p, hsa-miR-6847-5p, hsa-miR-6848-3p, hsa-miR-6849-3p, hsa-miR-6855-3p,
hsa-miR-6856-3p, hsa-miR-6856-5p, hsa-miR-6857-3p, hsa-miR-6859-5p, hsa-miR-6864-3p, hsa-miR-6866-3p, hsa-miR-6866-5p, hsa-miR-6867-5p, hsa-miR-6868-3p, hsa-miR-6869-5p, hsa-miR-6873-3p, hsa-miR-6873-5p, hsa-miR-6878-5p, hsa-miR-6879-5p, hsa-miR-6880-5p, hsa-miR-6882-5p, hsa-miR-6883-5p, hsa-miR-6884-3p, hsa-miR-6884-5p, hsa-miR-6888-3p, hsa-miR-6889-5p, hsa-miR-6890-3p, hsa-miR-6891-5p, hsa-miR-6893-5p, hsa-miR-6895-3p,
hsa-miR-7-1-3p, hsa-miR-7-2-3p, hsa-miR-7-5p, hsa-miR-7106-3p, hsa-miR-7106-5p, hsa-miR-7110-5p, hsa-miR-7112-3p, hsa-miR-7113-3p, hsa-miR-7114-3p, hsa-miR-7151-5p, hsa-miR-7154-3p, hsa-miR-7155-3p, hsa-miR-7157-5p, hsa-miR-7158-3p, hsa-miR-7158-5p, hsa-miR-7160-5p, hsa-miR-7161-5p, hsa-miR-7162-5p, hsa-miR-718, hsa-miR-744-3p, hsa-miR-744-5p, hsa-miR-758-5p, hsa-miR-761, hsa-miR-764, hsa-miR-766-3p,
hsa-miR-767-3p, hsa-miR-769-3p, hsa-miR-769-5p, hsa-miR-770-5p, hsa-miR-7703, hsa-miR-7705, hsa-miR-7843-5p, hsa-miR-7848-3p, hsa-miR-7850-5p, hsa-miR-7851-3p, hsa-miR-7853-5p, hsa-miR-7856-5p, hsa-miR-7973, hsa-miR-7974, hsa-miR-7977, hsa-miR-8055, hsa-miR-8056, hsa-miR-8061, hsa-miR-8066, hsa-miR-8067, hsa-miR-8071, hsa-miR-8073, hsa-miR-8075, hsa-miR-8081, hsa-miR-8084,
hsa-miR-8085, hsa-miR-8087, hsa-miR-8485, hsa-miR-873-3p, hsa-miR-873-5p, hsa-miR-874-5p, hsa-miR-875-3p, hsa-miR-876-5p, hsa-miR-877-3p, hsa-miR-877-5p, hsa-miR-887-5p, hsa-miR-888-3p, hsa-miR-889-3p, hsa-miR-889-5p, hsa-miR-890, hsa-miR-920, hsa-miR-922, hsa-miR-92a-1-5p, hsa-miR-92a-2-5p, hsa-miR-92a-3p, hsa-miR-92b-3p, hsa-miR-93-5p, hsa-miR-935, hsa-miR-940, hsa-miR-943,
hsa-miR-95-5p, hsa-miR-9500, hsa-miR-96-3p, hsa-miR-98-5p, hsa-miR-99a-5p, hsa-miR-99b-3p, hsa-miR-99b-5p
